microRNA set: NONHSAG027694
Species: Homo sapiens
Database: miEAA, NPInter precursor

microRNAs (1):
- hsa-mir-194-2
